Organism: Homo sapiens
Source: Comparative Toxicogenomics Database

Marker or mechanism genes (9):
- CSF1 (colony stimulating factor 1): PMID 20436471
- DCSTAMP (dendrocyte expressed seven transmembrane protein): PMID 21623375
- NUP205 (nucleoporin 205): PMID 21623375
- OPTN (optineurin): PMID 20436471, 21059646
- PML (PML nuclear body scaffold): PMID 21623375
- RIN3 (Ras and Rab interactor 3): PMID 21623375
- SQSTM1 (sequestosome 1): OMIM 167250
- TNFRSF11A (TNF receptor superfamily member 11a): PMID 20436471
- ZNF687 (zinc finger protein 687): OMIM 616833

Disease: Osteitis Deformans
Identifier: MESH:D010001
